Organism: Canis lupus familiaris
Source: Gene Ontology annotations
Aspect: molecular function
Evidence codes: IBA biological aspect of ancestor; IEA electronic annotation

Genes annotated directly (2):
- GRK7: enables, IEA; IBA
- GRK1: enables, IEA; IBA

GO term: rhodopsin kinase activity
Catalysis of the reaction: ATP + rhodopsin = ADP + phosphorhodopsin.
Identifier: GO:0050254
Synonyms: rhodopsin kinase (phosphorylating) activity
Parent terms: is a G protein-coupled receptor kinase activity
